Organism: Danio rerio
Source: Alliance of Genome Resources disease annotations
Evidence codes: IEA electronic annotation

Associated genes (1):
- ercc2 (ERCC excision repair 2, TFIIH core complex helicase subunit): implicated via orthology, IEA based on ERCC2 (Hsa)

Disease: photosensitive trichothiodystrophy 1
A photosensitive trichothiodystrophy that has material basis in homozygous or compound heterozygous mutation in the ERCC2 gene on chromosome 19q13.32.
Identifier: DOID:0111873
Synonyms: Congenital Ichthyosis with Trichothiodystrophy; ICHTHYOSIFORM ERYTHRODERMA WITH HAIR ABNORMALITY AND MENTAL AND GROWTH RETARDATION; trichothiodystrophy type 1; TTD1; TTDP
Parent terms: is a autosomal recessive disease; is a intellectual disability; is a ichthyosis; is a ectodermal dysplasia; is a photosensitive trichothiodystrophy; is a nail disease; is a hair disease
